Organism: Rattus norvegicus
Source: Gene Ontology annotations
Aspect: biological process
Evidence codes: IDA direct assay

Genes annotated directly (2):
- Oxt (oxytocin/neurophysin I prepropeptide): involved in, IDA PMID:19258489
- Pawr (pro-apoptotic WT1 regulator): involved in, IDA PMID:14724155

GO term: positive regulation of hindgut contraction
Any process that increases the frequency, rate or extent of muscle contraction of the hindgut, the posterior part of the alimentary canal, including the rectum, and the large intestine.
Identifier: GO:0060450
Parent terms: is a regulation of hindgut contraction; is a positive regulation of smooth muscle contraction; is a positive regulation of digestive system process
Regulates: positively regulates hindgut contraction
